body wall
Caenorhabditis elegans, WormEnrichr library Anatomy GeneRIF Predicted zscore

Set type: genes predicted for the term from their co-expression with genes already linked to it

Genes (200):
F43B10.1 bicd-1 apa-2 unc-70 ajm-1 ZK287.1 C29H12.6 dre-1 rhgf-2 syd-2 blmp-1 unc-115 hlb-1 miz-1 mig-6 rsf-1 zag-1 tns-1 F14B8.5 uig-1 F32B5.7 ldb-1 sup-12 C11E4.6 ftt-2
jph-1 gogo-1 F42C5.9 T13H5.1 tag-273 nsy-4 F33G12.6 fmi-1 ltd-1 tsp-17 tln-1 toca-1 apl-1 rpm-1 dys-1 acy-1 hbl-1 nlr-1 bam-2 aex-3 set-19 dex-1 unc-83 cfi-1 nab-1
mig-10 scd-1 F25F8.1 deb-1 inx-5 ttx-1 sorb-1 R03H10.2 madd-2 egl-44 F54E4.3 pat-2 W06H8.6 fmil-1 max-1 set-30 eps-8 sdn-1 frm-5.1 frm-3 T13C2.3 F47G4.4 F10G8.8 wrk-1 atgp-1
unc-112 ddr-2 kin-29 spv-1 C02B10.3 slo-1 unc-36 hif-1 K09F5.6 inx-13 attf-4 syg-1 rga-2 syd-9 cest-16 unc-5 egl-19 tsp-14 C09F5.1 dep-1 exc-7 B0353.1 ncam-1 klc-2 ceh-20
grdn-1 klp-3 F26F12.3 alg-1 ddr-1 Y67D8C.9 fdgt-1 syd-1 ttbk-7 arrd-25 osg-1 wdr-62 gldi-7 clc-6 prmn-1 lin-59 nhr-3 lrch-1 tag-278 unc-73 hum-4 soc-2 asd-2 dlg-1 pat-4
lron-3 ephx-1 F11D5.1 lin-17 syg-2 fln-2 T19C3.4 unc-82 agr-1 sma-9 spc-1 sdpn-1 zoo-1 jac-1 inx-1 ifa-3 T19C4.1 igcm-1 cutl-28 frm-2 sup-37 magu-4 ikb-1 magi-1 snf-1
dnbp-1 ptp-1 stn-1 C35E7.4 cdh-9 unc-44 W03G11.4 ttyh-1 T28D6.4 rgl-1 egl-30 zfh-2 acy-3 rrc-1 rig-3 col-76 gid-2 sem-4 fhod-1 efn-2 shn-1 ncx-3 dip-2 gldi-9 daf-19
ptp-3 chts-1 atf-2 Y64G10A.7 exc-5 ZC190.4 vab-3 W01C8.5 egl-15 cdh-3 tmc-2 jmjd-3.1 unc-53 gly-6 clc-8 unc-6 T14B1.1 tmem-24 B0198.3 unc-68 rig-1 plx-2 cdh-1 inx-12 hlh-30
